Galloway-Mowat syndrome 9
Mus musculus, Alliance of Genome Resources disease annotations

A Galloway-Mowat syndrome characterized by onset of nephrotic syndrome with proteinuria in infancy or early childhood that has material basis in homozygous mutation in the GON7 gene on chromosome 14q32.

Identifier: DOID:0061292
Synonyms: GAMOS9
Parent terms: is a autosomal recessive disease; is a Galloway-Mowat syndrome
Evidence codes: IEA electronic annotation

Associated genes (1):
- Gon7 (GON7 subunit of KEOPS complex): implicated via orthology, IEA based on GON7 (Hsa)
